# phospholipid scramblase activity

Organism: Homo sapiens
Source: Harmonizome dataset GO Molecular Function Annotations 2015
Set type: molecular function

Catalysis of the movement of phospholipids from one membrane bilayer leaflet to the other, by an ATP-independent mechanism. (Gene Ontology, GO_0017128)

Genes (9):
ANO7, ANO9, PLSCR2, PLSCR1, ANO4, PLSCR4, ANO3, PLSCR3, ANO6

Link: http://amigo.geneontology.org/amigo/term/GO:0017128
